Term: X-linked chondrodysplasia punctata 2
Species: Homo sapiens
Database: DISEASES (Jensen lab), knowledge channel; confidence from 1 to 5
Description: A chondrodysplasia puncata that has material basis in mutation in the gene encoding delta(8)-delta(7) sterol isomerase emopamil-binding protein on chromosome Xp11.
Identifier: DOID:0080352
Synonyms: CDPX2; CDPXD; Conradi-Hunermann-Happle Syndrome; Conradi Hunermann Syndrome; Conradi Hünermann Happle syndrome; Conradi Hünermann Syndrome
Parent terms: is a X-linked dominant disease; is a chondrodysplasia punctata

Genes annotated directly (1):
- EBP (EBP cholestenol delta-isomerase): confidence 5, MedlinePlus
